CHEMBL1979577
Homo sapiens, DSigDB

Evidence: kinase inhibitor profiling, Roche panel

Targets (9):
- AURKB (aurora kinase B): Ki 3.16228 nM
- AXL (AXL receptor tyrosine kinase): Ki 7.94328 nM
- CSF1R (colony stimulating factor 1 receptor): Ki 7.94328 nM
- FLT1 (fms related receptor tyrosine kinase 1): Ki 1.0 nM
- FLT3 (fms related receptor tyrosine kinase 3): Ki 3.16228 nM
- FLT4 (fms related receptor tyrosine kinase 4): Ki 3.16228 nM
- HIPK4 (homeodomain interacting protein kinase 4): Ki 12.5893 nM
- KDR (kinase insert domain receptor): Ki 10.0 nM
- RPS6KB1 (ribosomal protein S6 kinase B1): Ki 7.94328 nM
